Disease: pituitary adenoma 5
Species: Mus musculus
Database: Alliance of Genome Resources disease annotations
Description: A pituitary adenoma characterized by development of different types of familial or sporadic pituitary adenomas that has material basis in heterozygous mutation in the CDH23 gene on chromosome 10q22.1.
Identifier: DOID:0112008
Synonyms: PITA5; pituitary adenoma 5, multiple types
Parent terms: is a pituitary adenoma
Evidence codes: IEA electronic annotation

Associated genes (1):
- Cdh23 (cadherin related 23 (otocadherin)): implicated via orthology, IEA based on CDH23 (Hsa)
